# Diarrhea prodrome + Hemolytic-Uremic Syndrome

Organism: Homo sapiens
Source: Rat Genome Database disease ontology annotations
Evidence codes: IAGP association of genotype and phenotype

Genes annotated directly (1):
- GP1BA (glycoprotein Ib platelet subunit alpha): IAGP PMID:29216383

Identifier: DOID:9003168
Synonyms: Diarrhea prodrome + HUS
Parent terms: is a hemolytic-uremic syndrome; is a syndrome
